PMC3285188-pone.0031887.s002.xls-ID down-Unnamed 1
Homo sapiens, Enrichr library Rummagene signatures

Study: PMC3285188
Set type: gene sets mined from supplementary tables of open-access papers
Resource: https://rummagene.com/

Labelled down (223):
ABHD18, ACTN1, AGBL3, AKAP13, AKIRIN1, AKT2, ALPK1, ANKIB1, ANKRD17, ARID4B, ARIH1, ATF3, ATF7IP2, ATM, ATP2B1, ATP8B1, ATXN1, ATXN2L, BCL11B, BCL2, BLOC1S6, BMPR2, CCDC91, CD44, CD47,
CD5, CD69, CD83, CDO1, CELF2, CFDP1, CNST, CREBRF, CRTC3, CSNK1A1, CTNNB1, CWF19L2, CXCR4, DCAF8, DDHD1, DDX3Y, DDX52, DGKA, DHX36, DNAJB1, DNAJB14, DPP4, DYRK2, EHD4, EML4,
EP300, ERC1, EREG, FBLN2, FBXL20, FBXO9, FBXW7, FEZ1, FFAR2, FHL1, FLI1, FSTL1, FYN, GALNT2, GGNBP2, GNAS, HAPLN3, HBB, HBD, HBEGF, HECTD1, HERPUD2, HKDC1, HNRNPH1, HOOK3,
HSPD1, IFI44, IFI44L, IFIT3, IRAG1, JAK1, JAK2, KHDRBS1, KLF6, KMT2A, LGALS3BP, LNPEP, LRPPRC, LRRFIP1, LTBP3, LY9, MACF1, MAFF, MBNL1, MBNL2, MBP, MDM4, MDN1, MED13, MED13L,
METAP2, MGA, MKLN1, MLIP, MPL, MPP7, MRPL19, MTDH, MX1, MX2, MYCBP2, N4BP2, NAMPT, NFATC3, NFKBIZ, NINL, NKTR, NMT2, OSBPL8, PAG1, PBX4, PCBP2, PCSK5, PDE7A, PDIA3,
PDLIM5, PER1, PIK3C2A, PIM2, PLPBP, POLR3E, PPAT, PPP1R12A, PRKCI, PTGS2, QKI, RALGAPA2, RAP2A, RASGEF1B, RBM14, RBM14-RBM4, RBM25, RC3H2, RGCC, RGS1, RICTOR, RNF157, RNPC3, RPS27, RRP12,
RSL1D1, RSPRY1, SAE1, SCML4, SERINC3, SETD5, SF1, SIK1, SLC20A1, SLC26A2, SLC4A1, SLC7A6, SMARCC1, SNRPA1, SPATA13, SPTBN1, SREK1IP1, SRSF5, SRSF8, STAG2, STAT1, STAT2, STK17B, STK38, STMN3,
STRAP, STRN3, STX17, SYK, TACC1, TAF15, TAF3, TAF9B, TASOR2, TBL1XR1, TDG, TENT2, THBS1, THEM4, TLR4, TMEM106B, TMEM123, TMEM245, TNFAIP3, TNFRSF10A, TNFRSF10B, TNFRSF10C, TNFRSF10D, TNFRSF25, TNIP1,
TRAF3IP3, TRMT13, TSHZ1, TTC3, TTN, TULP4, UBE2Z, UBXN7, USP25, USP9Y, VAPA, VPS13D, WDFY2, WDR33, WNK1, ZBTB38, ZFYVE16, ZMYM2, ZNF12, ZNF148, ZNF281, ZNF292, ZNF346
